Organism: Xenopus laevis
Source: Gene Ontology annotations
Aspect: biological process
Evidence codes: IEA electronic annotation

Genes annotated directly (1):
- tlr3.L (toll like receptor 3 L homeolog): acts upstream of or within, IEA

GO term: positive regulation of chemokine production
Any process that activates or increases the frequency, rate, or extent of chemokine production.
Identifier: GO:0032722
Synonyms: up regulation of chemokine production; up-regulation of chemokine production; upregulation of chemokine production
Parent terms: is a positive regulation of cytokine production; is a regulation of chemokine production
Regulates: positively regulates chemokine production
